GGGGAAG
Homo sapiens, miEAA, miRBase Seed family mature

microRNAs (3):
hsa-miR-4271, hsa-miR-4725-3p, hsa-miR-6780b-5p
